# Metronidazole

Organism: Homo sapiens
Source: Harmonizome dataset CTD Gene-Chemical Interactions
Set type: chemical
Association: gene-chemical associations by manual literature curation
Measurement: association by literature curation

A member of the class of imidazoles substituted at C-1, -2 and -5 with 2-hydroxyethyl, nitro and methyl groups respectively. It has activity against anaerobic bacteria and protozoa, and has a radiosensitising effect on hypoxic tumour cells. It may be given by mouth in tablets, or as the benzoate in an oral suspension. The hydrochloride salt can be used in intravenous infusions. Metronidazole is a prodrug and is selective for anaerobic bacteria due to their ability to intracellularly reduce the nitro group of metronidazole to give nitroso-containing intermediates. These can covalently bind to DNA, disrupting its helical structure, inducing DNA strand breaks and inhibiting bacterial nucleic acid synthesis, ultimately resulting in bacterial cell death. (Chemical Entities of Biological Interest Ontology, CHEBI_6909)

Genes (2):
- CYP3A4 (cytochrome P450 family 3 subfamily A member 4)
- NOS2 (nitric oxide synthase 2)

Link: http://ctdbase.org/detail.go?type=chem&acc=D008795
